Organism: Drosophila melanogaster
Source: FlyBase phenotype annotations (phenotypic class, or the anatomical structure affected)
Aspect: phenotypic class

Genes whose perturbation gives this phenotype (4):
- CG8176 (uncharacterized protein): Sgip1<KO-WS> PMID:39332416
- grunt: grunt<1> (adult stage) PMID:8454205
- stld (stalled): stld<1> (adult stage) PMID:8454205
- tin (tinman): tin<mDPE-M6> PMID:38958007

Phenotype: decreased rate of adult walking behavior
Phenotype that is a decrease in any kind of rate (e.g. speed, frequency) of adult walking behavior (GO:0007628). 'adult walking behavior' is defined as: 'The behavior of an adult relating to the progression of that organism along the ground by the process of lifting and setting down each leg.'.
Identifier: FBcv:0007548
Synonyms: reduced rate of adult walking behavior
Parent terms: is a abnormal adult walking behavior; is a decreased rate of adult locomotory behavior
